# CBC1841 (DEAF1)

Organism: Homo sapiens
Source: Harmonizome dataset NURSA Protein Complexes
Set type: protein complex
Association: protein-protein complex associations by identification of protein in complex recovered using IP-MS
Measurement: protein complex by immuno-precipitation followed by mass spectrometry

Genes (100):
- ACTB (actin beta)
- AFF4 (ALF transcription elongation factor 4)
- AKAP13 (A-kinase anchoring protein 13)
- ALYREF (Aly/REF export factor)
- ARG1 (arginase 1)
- ARHGEF6 (Rac/Cdc42 guanine nucleotide exchange factor 6)
- ARHGEF7 (Rho guanine nucleotide exchange factor 7)
- BAX (BCL2 associated X, apoptosis regulator)
- CDC42EP4 (CDC42 effector protein 4)
- CDC5L (cell division cycle 5 like)
- CDK9 (cyclin dependent kinase 9)
- CLTC (clathrin heavy chain)
- CSTA (cystatin A)
- CUTA (cutA divalent cation tolerance homolog)
- DDX17 (DEAD-box helicase 17)
- DDX21 (DExD-box helicase 21)
- DDX5 (DEAD-box helicase 5)
- DEAF1 (DEAF1 transcription factor)
- EPRS1 (glutamyl-prolyl-tRNA synthetase 1)
- EXOSC6 (exosome component 6)
- FLNA (filamin A)
- GIT1 (GIT ArfGAP 1)
- GIT2 (GIT ArfGAP 2)
- GTF2I (general transcription factor IIi)
- HCFC1 (host cell factor C1)
- HDAC9 (histone deacetylase 9)
- HIP1R (huntingtin interacting protein 1 related)
- HNRNPA1 (heterogeneous nuclear ribonucleoprotein A1)
- HNRNPA2B1 (heterogeneous nuclear ribonucleoprotein A2/B1)
- HNRNPC (heterogeneous nuclear ribonucleoprotein C)
- HNRNPM (heterogeneous nuclear ribonucleoprotein M)
- HNRNPR (heterogeneous nuclear ribonucleoprotein R)
- HNRNPU (heterogeneous nuclear ribonucleoprotein U)
- HSP90AB1 (heat shock protein 90 alpha family class B member 1)
- HSPA1B (heat shock protein family A (Hsp70) member 1B)
- HSPA1L (heat shock protein family A (Hsp70) member 1 like)
- HSPA5 (heat shock protein family A (Hsp70) member 5)
- HSPA8 (heat shock protein family A (Hsp70) member 8)
- HSPA9 (heat shock protein family A (Hsp70) member 9)
- HSPB1 (heat shock protein family B (small) member 1)
- KIF23 (kinesin family member 23)
- LEO1 (LEO1 component of Paf1/RNA polymerase II complex)
- LMNA (lamin A/C)
- MATR3 (matrin 3)
- MKI67 (marker of proliferation Ki-67)
- NCOR1 (nuclear receptor corepressor 1)
- NOLC1 (nucleolar and coiled-body phosphoprotein 1)
- NPM1 (nucleophosmin 1)
- NUMA1 (nuclear mitotic apparatus protein 1)
- PAF1 (PAF1 component of Paf1/RNA polymerase II complex)
- PARP1 (poly(ADP-ribose) polymerase 1)
- PCBP2 (poly(rC) binding protein 2)
- POLR1A (RNA polymerase I subunit A)
- POLR1G (RNA polymerase I subunit G)
- POLR2E (RNA polymerase II, I and III subunit E)
- RACGAP1 (Rac GTPase activating protein 1)
- RBM15B (RNA binding motif protein 15B)
- RFX1 (regulatory factor X1)
- RIF1 (replication timing regulatory factor 1)
- RPLP2 (ribosomal protein lateral stalk subunit P2)
- RPS14 (ribosomal protein S14)
- RPS3 (ribosomal protein S3)
- RRP12 (ribosomal RNA processing 12 homolog)
- S100A7 (S100 calcium binding protein A7)
- SEC16A (SEC16 homolog A, endoplasmic reticulum export factor)
- SEPTIN10 (septin 10)
- SEPTIN2 (septin 2)
- SEPTIN6 (septin 6)
- SEPTIN7 (septin 7)
- SEPTIN8 (septin 8)
- SEPTIN9 (septin 9)
- SETD1A (SET domain containing 1A, histone lysine methyltransferase)
- SF3B1 (splicing factor 3b subunit 1)
- SFPQ (splicing factor proline and glutamine rich)
- SHCBP1 (SHC binding and spindle associated 1)
- SLTM (SAFB like transcription modulator)
- SMARCA4 (SWI/SNF related BAF chromatin remodeling complex subunit ATPase 4)
- SMARCC1 (SWI/SNF related BAF chromatin remodeling complex subunit C1)
- SMARCC2 (SWI/SNF related BAF chromatin remodeling complex subunit C2)
- SNRNP200 (small nuclear ribonucleoprotein U5 subunit 200)
- SNRPA1 (small nuclear ribonucleoprotein polypeptide A')
- SNRPD3 (small nuclear ribonucleoprotein D3 polypeptide)
- SPTAN1 (spectrin alpha, non-erythrocytic 1)
- SPTBN1 (spectrin beta, non-erythrocytic 1)
- TARDBP (TAR DNA binding protein)
- TCOF1 (treacle ribosome biogenesis factor 1)
- TFE3 (transcription factor binding to IGHM enhancer 3)
- TMPO (thymopoietin)
- TOP2A (DNA topoisomerase II alpha)
- TOX4 (TOX high mobility group box family member 4)
- TP53BP1 (tumor protein p53 binding protein 1)
- TPR (translocated promoter region, nuclear basket protein)
- TUBB (tubulin beta class I)
- TUBB2A (tubulin beta 2A class IIa)
- TUBB4B (tubulin beta 4B class IVb)
- U2SURP (U2 snRNP associated SURP domain containing)
- UBA52 (ubiquitin A-52 residue ribosomal protein fusion product 1)
- USO1 (USO1 vesicle transport factor)
- YWHAE (tyrosine 3-monooxygenase/tryptophan 5-monooxygenase activation protein epsilon)
- ZZZ3 (zinc finger ZZ-type containing 3)
